# mismatch repair pathway

Organism: Rattus norvegicus
Source: Rat Genome Database Pathway Ontology annotations
Evidence codes: IEA electronic annotation; ISO sequence orthology

The mismatch repair pathway assures the maintenance of normal Watson-Crick base pairing. Bases incorrectly matched during DNA replication are removed and replaced with the correct ones.

Genes annotated directly (24):
- Exo1 (exonuclease 1): IEA from KEGG; ISO PMID:18157157
- Hmgb1 (high mobility group box 1): ISO PMID:18157157
- Lig1 (DNA ligase 1): IEA from KEGG; ISO PMID:18157157
- Mlh1 (mutL homolog 1): IEA from KEGG; ISO PMID:18157157
- Mlh3 (mutL homolog 3): IEA from KEGG; ISO PMID:18157157
- Msh2 (mutS homolog 2): IEA from KEGG; ISO PMID:18157157
- Msh3 (mutS homolog 3): IEA from KEGG; ISO PMID:18157157
- Msh6 (mutS homolog 6): ISO PMID:18157157
- Pcna (proliferating cell nuclear antigen): IEA from KEGG; ISO PMID:18157157
- Pms1 (PMS1 homolog 1, mismatch repair system component): ISO PMID:18157157
- Pms2 (PMS1 homolog 2, mismatch repair system component): IEA from KEGG; ISO PMID:18157157
- Pold1 (DNA polymerase delta 1, catalytic subunit): IEA from KEGG; ISO PMID:18157157
- Pold2 (DNA polymerase delta 2, accessory subunit): IEA from KEGG; ISO PMID:18157157
- Pold3 (DNA polymerase delta 3, accessory subunit): IEA from KEGG; ISO PMID:18157157
- Pold4 (DNA polymerase delta 4, accessory subunit): IEA from KEGG; ISO PMID:18157157
- Rfc1 (replication factor C subunit 1): IEA from KEGG; ISO PMID:18157157
- Rfc2 (replication factor C subunit 2): IEA from KEGG; ISO PMID:18157157
- Rfc3 (replication factor C subunit 3): IEA from KEGG; ISO PMID:18157157
- Rfc4 (replication factor C subunit 4): IEA from KEGG; ISO PMID:18157157
- Rfc5 (replication factor C subunit 5): IEA from KEGG; ISO PMID:18157157
- Rpa1 (replication protein A1): IEA from KEGG; ISO PMID:18157157
- Rpa2 (replication protein A2): IEA from KEGG; ISO PMID:18157157
- Rpa3 (replication protein A3): IEA from KEGG; ISO PMID:18157157
- Ssbp1 (single stranded DNA binding protein 1): IEA from KEGG

Identifier: PW:0000662
Parent terms: is a single-strand DNA repair pathway
Child terms with annotated genes: altered mismatch repair pathway (5)
